Organism: Xenopus laevis
Source: Alliance of Genome Resources disease annotations
Evidence codes: IEA electronic annotation

Associated genes (2):
- aqp4.S (aquaporin 4 S homeolog): marker via orthology, IEA based on AQP4 (Hsa)
- aqp4.L (aquaporin 4 L homeolog): marker via orthology, IEA based on AQP4 (Hsa)

Disease: thymoma
A thymus cancer that derives from epithelial cells located in the thymus. The tumor cells in a thymoma look similar to the normal cells of the thymus, grow slowly, and rarely spread beyond the thymus.
Identifier: DOID:3275
Synonyms: thymomas
Parent terms: is a thymus cancer; is a Complex and Mixed Neoplasms
